Organism: Rattus norvegicus
Source: Rat Genome Database disease ontology annotations
Evidence codes: ISO sequence orthology

Genes annotated directly (1):
- Ercc2 (ERCC excision repair 2, TFIIH core complex helicase subunit): ISO from CTD; ISO from OMIM; ISO from ClinVar PMID:10447254; 1 more

Disease: cerebrooculofacioskeletal syndrome 2
A cerebrooculofacioskeletal syndrome that has material basis in compound heterozygous mutation in the DNA repair gene XPD (ERCC2) on chromosome 19q13.
Identifier: DOID:0080912
Synonyms: COFS2
Parent terms: is a cerebrooculofacioskeletal syndrome; is a arthrogryposis multiplex congenita; is a intellectual disability; is a cataract; is a Craniofacial Abnormalities
